# epistaxis

Organism: Mus musculus
Source: Mouse Genome Informatics, Mammalian Phenotype annotations of single-gene genotypes

hemorrhage from the nose, usually apparent when the blood drains out through the nostrils

Genes whose perturbation gives this phenotype (1):
- Six1 (sine oculis-related homeobox 1): Six1<tm1Kwk>/Six1<tm1Kwk> PMID:14695375

Identifier: MP:0013127
Synonyms: nasal haemorrhage; nasal hemorrhage; nose bleeding; nosebleed
Parent terms: is a hemorrhage; is a abnormal respiratory system physiology
